# Skin-muscle cell

Organism: Homo sapiens
Source: Harmonizome dataset Tabula Sapiens Gene-Cell Associations
Set type: cell type
Association: gene-cell type associations by differential expression of gene across cell types
Measurement: gene expression by RNA-seq

muscle cell from skin associated with CL_0000187 (Tabula Sapiens)

Genes (100):
- IL24 (interleukin 24)
- CALCA (calcitonin related polypeptide alpha)
- CMSS1 (cms1 ribosomal small subunit homolog)
- PI15 (peptidase inhibitor 15)
- SRL (sarcalumenin)
- GPAT2 (glycerol-3-phosphate acyltransferase 2, mitochondrial)
- SSTR2 (somatostatin receptor 2)
- MT1A (metallothionein 1A)
- RGS6 (regulator of G protein signaling 6)
- MTHFD2 (methylenetetrahydrofolate dehydrogenase (NADP+ dependent) 2, methenyltetrahydrofolate cyclohydrolase)
- ADRA2A (adrenoceptor alpha 2A)
- IL6 (interleukin 6)
- ADAMTS4 (ADAM metallopeptidase with thrombospondin type 1 motif 4)
- RASD2 (RASD family member 2)
- NPTX2 (neuronal pentraxin 2)
- LRRC10B (leucine rich repeat containing 10B)
- SLC7A2 (solute carrier family 7 member 2)
- GJA4 (gap junction protein alpha 4)
- PITPNC1 (phosphatidylinositol transfer protein cytoplasmic 1)
- KCNE4 (potassium voltage-gated channel subfamily E regulatory subunit 4)
- YBX3 (Y-box binding protein 3)
- THAP2 (THAP domain containing 2)
- LIF (LIF interleukin 6 family cytokine)
- BNIP3L (BCL2 interacting protein 3 like)
- EDNRB (endothelin receptor type B)
- PCSK1 (proprotein convertase subtilisin/kexin type 1)
- UCN (urocortin)
- PHLDB2 (pleckstrin homology like domain family B member 2)
- GABRD (gamma-aminobutyric acid type A receptor subunit delta)
- PGAP1 (post-GPI attachment to proteins inositol deacylase 1)
- SGIP1 (SH3GL interacting endocytic adaptor 1)
- PDK4 (pyruvate dehydrogenase kinase 4)
- MT2A (metallothionein 2A)
- ADAMTS1 (ADAM metallopeptidase with thrombospondin type 1 motif 1)
- RSPO4 (R-spondin 4)
- FBXL13 (F-box and leucine rich repeat protein 13)
- VASN (vasorin)
- KCNJ8 (potassium inwardly rectifying channel subfamily J member 8)
- PDGFA (platelet derived growth factor subunit A)
- WNT6 (Wnt family member 6)
- ID4 (inhibitor of DNA binding 4)
- PLAU (plasminogen activator, urokinase)
- SLC39A1 (solute carrier family 39 member 1)
- SYNM (synemin)
- INHBA (inhibin subunit beta A)
- PCBP3 (poly(rC) binding protein 3)
- SLC6A17 (solute carrier family 6 member 17)
- CPE (carboxypeptidase E)
- PAX1 (paired box 1)
- NR2F2 (nuclear receptor subfamily 2 group F member 2)
- PIP5K1B (phosphatidylinositol-4-phosphate 5-kinase type 1 beta)
- GPR4 (G protein-coupled receptor 4)
- RHOB (ras homolog family member B)
- NGF (nerve growth factor)
- FSTL3 (follistatin like 3)
- CHN1 (chimerin 1)
- RELB (RELB proto-oncogene, NF-kB subunit)
- SV2C (synaptic vesicle glycoprotein 2C)
- PSMC3IP (PSMC3 interacting protein)
- PLEKHA4 (pleckstrin homology domain containing A4)
- ATP1B3 (ATPase Na+/K+ transporting subunit beta 3)
- HAPLN3 (hyaluronan and proteoglycan link protein 3)
- PHC2 (polyhomeotic homolog 2)
- ARTN (artemin)
- HIPK2 (homeodomain interacting protein kinase 2)
- ZFHX3 (zinc finger homeobox 3)
- AXL (AXL receptor tyrosine kinase)
- HEYL (hes related family bHLH transcription factor with YRPW motif like)
- TWIST1 (twist family bHLH transcription factor 1)
- NFIL3 (nuclear factor, interleukin 3 regulated)
- CHST8 (carbohydrate sulfotransferase 8)
- GEM (GTP binding protein overexpressed in skeletal muscle)
- TPM4 (tropomyosin 4)
- KCTD20 (potassium channel tetramerization domain containing 20)
- RAB21 (RAB21, member RAS oncogene family)
- AOC2 (amine oxidase copper containing 2)
- GLIS2 (GLIS family zinc finger 2)
- ADAMTS9 (ADAM metallopeptidase with thrombospondin type 1 motif 9)
- DENND3 (DENN domain containing 3)
- MAFG (MAF bZIP transcription factor G)
- AMIGO2 (adhesion molecule with Ig like domain 2)
- PDZRN3 (PDZ domain containing ring finger 3)
- RPRM (reprimo, TP53 dependent G2 arrest mediator homolog)
- CREM (cAMP responsive element modulator)
- PSMD12 (proteasome 26S subunit, non-ATPase 12)
- HES4 (hes family bHLH transcription factor 4)
- SSBP3 (single stranded DNA binding protein 3)
- EPAS1 (endothelial PAS domain protein 1)
- PLEKHO1 (pleckstrin homology domain containing O1)
- PTTG2 (pituitary tumor-transforming 2)
- GADD45G (growth arrest and DNA damage inducible gamma)
- PDE3A (phosphodiesterase 3A)
- OAT (ornithine aminotransferase)
- RABGGTB (Rab geranylgeranyltransferase subunit beta)
- RASSF1 (Ras association domain family member 1)
- NKD1 (NKD inhibitor of Wnt signaling pathway 1)
- PRKAR1A (protein kinase cAMP-dependent type I regulatory subunit alpha)
- CRISPLD2 (cysteine rich secretory protein LCCL domain containing 2)
- LURAP1L (leucine rich adaptor protein 1 like)
- FOXC2 (forkhead box C2)
